Organism: Drosophila melanogaster
Source: FlyEnrichr library GO Molecular Function 2018
Set type: genes annotated to a Gene Ontology molecular function

Genes (9):
CG12620, CG6380, CycG, endos, I-2, I-t, NiPp1, Tap42, uri

Gene list: phosphatase inhibitor activity (GO:0019212)
